Organism: Homo sapiens
Source: Enrichr library Rummagene signatures
Set type: gene sets mined from supplementary tables of open-access papers
Resource: https://rummagene.com/

Labelled up (98):
AFG3L2, AHCYL2, AMT, ATIC, AURKA, BCL11A, BRPF1, BTBD1, CDK5, CHD8, CLUH, CNOT4, CNOT9, COQ8A, CPNE9, CPT1B, CUL3, DCTD, DDX11, DDX11L8, DDX12P, DDX46, EIF3D, ERGIC3, FIP1L1,
FOXA2, FOXN3, FRA10AC1, GART, GATA6, GFM1, HCCS, HNRNPLL, KDM4C, KDM6A, KLC1, LARS2, LRCH3, LUC7L, MAN2A1, MDN1, METTL3, METTL8, MKNK1, MSH6, MTHFD1, MTIF2, NAP1L1, NDUFS8, NFS1,
NOAZFP, NPM1, NUDT6, OLA1, PCBP3, PCMT1, PFKFB2, PGM3, PIF1, PIP5K1B, PITPNM1, PMPCB, POLRMT, PPM1B, PPP1R12A, PPP2R2B, PPP4C, PRMT5, PRP4K, PRPSAP2, PSMA1, PTPN9, RPP38, RPS14, SCAF8,
SCO1, SHMT1, SIRT1, SLC4A7, SLC7A5, SNRPB2, SNRPN, SNURF, SNX27, SOWAHC, SRSF5, TMTC3, TXNRD1, U2AF1, UBE2G1, UBR7, UPRT, USP15, USP44, VWA8, XPNPEP3, ZFAND6, ZNF207

Gene list: PMC3319590-pone.0034447.s015.xls-hESC UP X1 95 geneNames-Unnamed 1
Study: PMC3319590
